Organism: Homo sapiens
Source: Probes & Drugs

Targets (12):
- HRH1 (histamine receptor H1): antagonist; biochemical pActivity 8.2; drug target
- CHRM2 (cholinergic receptor muscarinic 2): biochemical pActivity 5.44
- HRH3 (histamine receptor H3): biochemical pActivity 5.03
- ADRA2B (adrenoceptor alpha 2B): biochemical pActivity 5.34
- SLC6A4 (solute carrier family 6 member 4): biochemical pActivity 6.48
- DRD1 (dopamine receptor D1): biochemical pActivity 4.84
- SLC6A2 (solute carrier family 6 member 2): biochemical pActivity 4.89
- HTR2A (5-hydroxytryptamine receptor 2A): cellular pActivity 4.92
- SLC6A3 (solute carrier family 6 member 3): biochemical pActivity 5.3
- PMP22 (peripheral myelin protein 22): biochemical pActivity 4.07
- KCNH2 (potassium voltage-gated channel subfamily H member 2): biochemical pActivity 5.49
- CHRM1 (cholinergic receptor muscarinic 1): cellular pActivity 5.05

Compound: dexbrompheniramine
